Organism: Homo sapiens
Source: Human Phenotype Ontology gene annotations

Genes with this phenotype in their diseases (1):
- ALDH18A1 (aldehyde dehydrogenase 18 family member A1): ALDH18A1-related de Barsy syndrome (OMIM:219150, 2/6)

Phenotype: Hypoprolinemia
The concentration of proline in the blood circulation is below the lower limit of normal.
Identifier: HP:0500139
Synonyms: Decreased blood proline levels; Decreased proline concentration; Decreased proline level; Decreased proline level in blood; Low blood proline concentration; Reduced proline concentration
Parent terms: is a Abnormal circulating proline concentration
